Organism: Mus musculus
Source: Gene Ontology annotations
Aspect: molecular function
Evidence codes: IDA direct assay; IEA electronic annotation; ISO sequence orthology; ISS sequence or structural similarity; NAS non-traceable author statement; TAS traceable author statement

Genes annotated directly (4):
- Kcnj3 (potassium inwardly-rectifying channel, subfamily J, member 3): contributes to, IDA PMID:10341034; IDA PMID:32617840 | enables, TAS PMID:7926018; IEA; ISO
- Kcnj5 (potassium inwardly-rectifying channel, subfamily J, member 5): contributes to, IDA PMID:10341034 | enables, IEA; ISS; ISO
- Kcnj6 (potassium inwardly-rectifying channel, subfamily J, member 6): contributes to, IDA PMID:10341034 | enables, IDA PMID:7926018; IDA PMID:7499385; IEA
- Kcnj9 (potassium inwardly-rectifying channel, subfamily J, member 9): contributes to, IDA PMID:10341034 | enables, IEA

Complexes and other annotated entities (1):
- I(KACh) inward rectifier potassium channel complex: enables, NAS PMID:19703462

GO term: G-protein activated inward rectifier potassium channel activity
Enables the transmembrane transfer of a potassium ion by an inwardly-rectifying voltage-gated channel, where the inward rectification is due to a voltage-dependent block of the channel pore by a G protein. An inwardly rectifying current-voltage relation is one where at any given driving force the inward flow of K+ ions exceeds the outward flow for the opposite driving force.
Identifier: GO:0015467
Synonyms: G protein activated inward rectifier potassium channel activity; G protein enhanced inward rectifier potassium channel activity; G-protein enhanced inward rectifier potassium channel activity; G-protein-activated inward rectifier potassium channel activity; G-protein-enhanced inward rectifier potassium channel activity
Parent terms: is a inward rectifier potassium channel activity
